Organism: Xenopus laevis
Source: Gene Ontology annotations
Aspect: molecular function
Evidence codes: IEA electronic annotation

Genes annotated directly (1):
- porcn.L (porcupine O-acyltransferase L homeolog): enables, IEA

GO term: palmitoleoyltransferase activity
Catalysis of the transfer of a palmitoleoyl group, a 16-carbon monounsaturated fatty acid (C16:1), to an acceptor molecule.
Identifier: GO:1990698
Parent terms: is a acyltransferase activity, transferring groups other than amino-acyl groups
